Adam with thrombospondin motif (ADAMTS)
Drosophila melanogaster, FlyBase gene groups

Identifier: FBgg0000476
Parent terms: subgroup of Peptidase family m12 (M12); subgroup of Metzincins (MET)

Members (4):
- AdamTS-A (ADAM metallopeptidase with thrombospondin type 1 motif A)
- AdamTS-B (ADAM metallopeptidase with thrombospondin type 1 motif B)
- sona (sol narae)
- stl (stall)
